resistance to chemicals: decreased (triazolealanine)
Saccharomyces cerevisiae S288C, Saccharomyces Genome Database phenotype annotations

Parent terms: is a resistance to chemicals: decreased

Genes whose perturbation gives this phenotype (1):
- AUA1 (Aua1p): dominant negative, classical genetics PMID:8497191
